Set: viability
Species: Homo sapiens
Database: Harmonizome dataset Phosphosite Textmining Biological Term Annotations
Set type: biological term
Association: protein-biological term associations by occurrence of biological term in abstracts of publications describing phosphosite on protein
Measurement: association by text-mining

Genes (116):
- ACACA (acetyl-CoA carboxylase alpha)
- ACLY (ATP citrate lyase)
- AKT1 (AKT serine/threonine kinase 1)
- AKT2 (AKT serine/threonine kinase 2)
- APAF1 (apoptotic peptidase activating factor 1)
- APC (APC regulator of Wnt signaling pathway)
- ATR (ATR checkpoint kinase)
- BAD (BCL2 associated agonist of cell death)
- BCL2L1 (BCL2 like 1)
- BIRC5 (baculoviral IAP repeat containing 5)
- CDC25A (cell division cycle 25A)
- CDK1 (cyclin dependent kinase 1)
- CDK5 (cyclin dependent kinase 5)
- CDKN1A (cyclin dependent kinase inhibitor 1A)
- CDKN1B (cyclin dependent kinase inhibitor 1B)
- CDKN1C (cyclin dependent kinase inhibitor 1C)
- CEBPB (CCAAT enhancer binding protein beta)
- CHD4 (chromodomain helicase DNA binding protein 4)
- CHEK1 (checkpoint kinase 1)
- CHEK2 (checkpoint kinase 2)
- CLDN7 (claudin 7)
- CREB1 (cAMP responsive element binding protein 1)
- CRTC2 (CREB regulated transcription coactivator 2)
- CSF2RB (colony stimulating factor 2 receptor subunit beta)
- CSNK1A1 (casein kinase 1 alpha 1)
- CSNK2A1 (casein kinase 2 alpha 1)
- CSNK2B (casein kinase 2 beta)
- DAPK1 (death associated protein kinase 1)
- DNM1L (dynamin 1L)
- EGFR (epidermal growth factor receptor)
- EIF2S2 (eukaryotic translation initiation factor 2 subunit beta)
- EIF4EBP1 (eukaryotic translation initiation factor 4E binding protein 1)
- FLT3 (fms related receptor tyrosine kinase 3)
- FOXO1 (forkhead box O1)
- GJA1 (gap junction protein alpha 1)
- GJC1 (gap junction protein gamma 1)
- GRIN2A (glutamate ionotropic receptor NMDA type subunit 2A)
- GSK3A (glycogen synthase kinase 3 alpha)
- GSK3B (glycogen synthase kinase 3 beta)
- GUK1 (guanylate kinase 1)
- H2AX (H2A.X variant histone)
- H3-3A (H3.3 histone A)
- H3C1 (H3 clustered histone 1)
- HDAC6 (histone deacetylase 6)
- HSP90AA1 (heat shock protein 90 alpha family class A member 1)
- HSPA1A (heat shock protein family A (Hsp70) member 1A)
- IER3 (immediate early response 3)
- IFNAR1 (interferon alpha and beta receptor subunit 1)
- JAK2 (Janus kinase 2)
- KCNB1 (potassium voltage-gated channel subfamily B member 1)
- KIF11 (kinesin family member 11)
- KIF2C (kinesin family member 2C)
- LEPR (leptin receptor)
- MAP2K1 (mitogen-activated protein kinase kinase 1)
- MAP2K2 (mitogen-activated protein kinase kinase 2)
- MAP3K5 (mitogen-activated protein kinase kinase kinase 5)
- MAPK1 (mitogen-activated protein kinase 1)
- MAPK14 (mitogen-activated protein kinase 14)
- MAPK3 (mitogen-activated protein kinase 3)
- MAPK8 (mitogen-activated protein kinase 8)
- MAPT (microtubule associated protein tau)
- MCM2 (minichromosome maintenance complex component 2)
- MDM2 (MDM2 proto-oncogene)
- MDM4 (MDM4 regulator of p53)
- MET (MET proto-oncogene, receptor tyrosine kinase)
- MTOR (mechanistic target of rapamycin kinase)
- NDUFV2 (NADH:ubiquinone oxidoreductase core subunit V2)
- NKX3-2 (NK3 homeobox 2)
- NTRK1 (neurotrophic receptor tyrosine kinase 1)
- OCLN (occludin)
- PA2G4 (proliferation-associated 2G4)
- PAK1 (p21 (RAC1) activated kinase 1)
- PARP10 (poly(ADP-ribose) polymerase family member 10)
- PHB2 (prohibitin 2)
- PIK3R1 (phosphoinositide-3-kinase regulatory subunit 1)
- POLR2A (RNA polymerase II subunit A)
- PPP2CA (protein phosphatase 2 catalytic subunit alpha)
- PRKAA1 (protein kinase AMP-activated catalytic subunit alpha 1)
- PRKCZ (protein kinase C zeta)
- PSEN1 (presenilin 1)
- PTEN (phosphatase and tensin homolog)
- PTK2 (protein tyrosine kinase 2)
- PXN (paxillin)
- RAD9A (RAD9 checkpoint clamp component A)
- RAF1 (Raf-1 proto-oncogene, serine/threonine kinase)
- RB1 (RB transcriptional corepressor 1)
- RCC1 (regulator of chromosome condensation 1)
- RELA (RELA proto-oncogene, NF-kB subunit)
- RPA2 (replication protein A2)
- RPS6 (ribosomal protein S6)
- RPS6KA1 (ribosomal protein S6 kinase A1)
- RPS6KB1 (ribosomal protein S6 kinase B1)
- SDHA (succinate dehydrogenase complex flavoprotein subunit A)
- SF3B1 (splicing factor 3b subunit 1)
- SFN (stratifin)
- SHC1 (SHC adaptor protein 1)
- SMARCAL1 (SNF2 related chromatin remodeling annealing helicase 1)
- SMC1A (structural maintenance of chromosomes 1A)
- SNAI1 (snail family transcriptional repressor 1)
- SNCA (synuclein alpha)
- SRC (SRC proto-oncogene, non-receptor tyrosine kinase)
- SSB (small RNA binding exonuclease protection factor La)
- STAT1 (signal transducer and activator of transcription 1)
- STAT3 (signal transducer and activator of transcription 3)
- STAT5B (signal transducer and activator of transcription 5B)
- STMN1 (stathmin 1)
- SUDS3 (SIN3A corepressor complex component SDS3)
- TP53 (tumor protein p53)
- TSC2 (TSC complex subunit 2)
- TTK (TTK protein kinase)
- TXN (thioredoxin)
- VASP (vasodilator stimulated phosphoprotein)
- VRK1 (VRK serine/threonine kinase 1)
- XBP1 (X-box binding protein 1)
- YWHAB (tyrosine 3-monooxygenase/tryptophan 5-monooxygenase activation protein beta)
- YWHAZ (tyrosine 3-monooxygenase/tryptophan 5-monooxygenase activation protein zeta)
